# lung squamous cell carcinoma cell line

Organism: Homo sapiens
Source: Harmonizome dataset TISSUES Text-mining Tissue Protein Expression Evidence Scores
Set type: tissue
Association: protein-tissue associations from automated text-mining of biomedical literature
Measurement: association by text-mining

Genes (126):
PRDM5, HYAL3, ATP2C1, B3GNT7, LGALS8, RIOX2, KDM5A, TRIM28, TP53, ZNF222, ING1, DIRAS3, ST13, ANXA5, BAX, HTR1B, PRDM2, ALDOA, PTPN13, CAGE1, MIR210, LIMK1, PRDM16, CASP10, CCND1,
COPS5, ABCB1, CXCL3, CASP8, TYMP, MVP, HDAC5, DAPK1, CLDN1, CLDN7, RBP2, AIFM1, IL4R, FBXW7, DUSP6, KDR, PRIMA1, S100A7, BIRC5, MIR145, ENDOG, STAT3, CYP26A1, CSNK2B, CASP9,
IL2RG, CCNE1, MIR17, CASP3, MCRIP2, PCNA, CCNB1, AKT1, PDXK, PHB1, NHERF1, SOX2, CDC25A, BCL2L1, ERCC1, CASP2, PKN1, IGF1, MET, BAG1, MYCN, DNASE1, CLDN4, PAK1, BCL2,
IL23R, CD48, HSF1, HLA-B, ILK, HSP90B1, IGF1R, VIP, CD46, IVL, FOXO1, CD55, CD59, IFNB1, HPSE, SDC1, PXN, CADM1, SMAD3, CCR3, COL18A1, ACTB, ESAM, ACTG1, ELANE,
DNM2, CD276, IL1A, FLT3, CYP2E1, RET, CDKN1A, TNF, EGFR, NPM1, CREBBP, MIR21, JAK3, EZH2, PRDX5, RAD51, CFH, CXCL13, CD40LG, DIABLO, BSG, CXCR1, PPARG, CDK6, JUN,
PTEN
